# SLIT and NTRK like family (SLITRK)

Organism: Homo sapiens
Source: HGNC gene groups

References: PMID:14557068.

Members (6):
- SLITRK1 (SLIT and NTRK like family member 1)
- SLITRK2 (SLIT and NTRK like family member 2)
- SLITRK3 (SLIT and NTRK like family member 3)
- SLITRK4 (SLIT and NTRK like family member 4)
- SLITRK5 (SLIT and NTRK like family member 5)
- SLITRK6 (SLIT and NTRK like family member 6)

Identifier: HGNC group 1828
